Organism: Mus musculus
Source: miEAA, miRTarBase mature

microRNAs (1):
- mmu-miR-5112

microRNA set: Csmd3
